GO term: RNA binding
Species: Candida dubliniensis CD36
Database: Gene Ontology annotations
Description: Binding to an RNA molecule or a portion thereof.
Identifier: GO:0003723
Parent terms: is a nucleic acid binding
Child terms with annotated genes: tRNA binding (10); RNA cap binding (3); double-stranded RNA binding (2); single-stranded RNA binding (10); mRNA binding (138); 7S RNA binding (2); snRNA binding (6); rRNA binding (12); snoRNA binding (5); ribonuclease P RNA binding (2); pre-mRNA binding (1); telomerase RNA binding (1); lncRNA binding (1)
Aspect: molecular function
Evidence codes: IEA electronic annotation

Genes annotated directly: enables, IEA (133):
- AGO1 (Ago1p)
- CD36_01460 (DNA-directed RNA polymerase II subunit RPB2)
- CD36_01690 (uncharacterized protein)
- CD36_03170 (polyadenylate-binding protein)
- CD36_03570 (exosome non-catalytic core subunit)
- CD36_03880 (U2 snRNP complex subunit)
- CD36_04540 (uncharacterized protein)
- CD36_04720 (uncharacterized protein)
- CD36_04960 (uncharacterized protein)
- CD36_06590 (ATP-dependent 5'-3' DNA helicase)
- CD36_07050 (uncharacterized protein)
- CD36_08390 (U2 snRNP complex subunit)
- CD36_09580 (uncharacterized protein)
- CD36_09860 (mitochondrial 37S ribosomal protein uS5m)
- CD36_09950 (pseudouridine synthase)
- CD36_10360 (uncharacterized protein)
- CD36_10580 (uncharacterized protein)
- CD36_11570 (exosome catalytic subunit)
- CD36_11810 (U2-type spliceosomal complex subunit)
- CD36_17600 (uncharacterized protein)
- CD36_18280 (uncharacterized protein)
- CD36_18760 (uncharacterized protein)
- CD36_19380 (mitochondrial rRNA methyltransferase)
- CD36_19660 (pumilio-family RNA binding domain-containing protein)
- CD36_20710 (uncharacterized protein)
- CD36_21790 (uncharacterized protein)
- CD36_23730 (uncharacterized protein)
- CD36_24560 (uncharacterized protein)
- CD36_25590 (snoRNA-binding rRNA-processing protein)
- CD36_26680 (U6 snRNP complex subunit)
- CD36_29450 (mitochondrial 37S ribosomal protein uS4m)
- CD36_29480 (rRNA (cytosine-C5-)-methyltransferase)
- CD36_29640 (tRNA (cytosine-5-)-methyltransferase)
- CD36_33420 (mitochondrial 37S ribosomal protein uS19m)
- CD36_33720 (uncharacterized protein)
- CD36_33990 (mitochondrial 37S ribosomal protein uS13m)
- CD36_34390 (cleavage polyadenylation factor subunit)
- CD36_35296 (uncharacterized protein)
- CD36_40920 (tRNA adenylyltransferase)
- CD36_43480 (exosome non-catalytic core subunit)
- CD36_43570 (tRNA (guanosine(18)-2'-O)-methyltransferase)
- CD36_45710 (translation machinery-associated protein 20)
- CD36_46420 (pseudouridine synthase)
- CD36_50070 (mitochondrial 54S ribosomal protein uL1m)
- CD36_50750 (pseudouridine synthase)
- CD36_51030 (mRNA-binding phosphate metabolism regulator)
- CD36_51790 (bifunctional DRAP deaminase/tRNA pseudouridine synthase)
- CD36_52280 (putative RNA-binding protein)
- CD36_53930 (uncharacterized protein)
- CD36_53960 (uncharacterized protein)
- CD36_54110 (uncharacterized protein)
- CD36_54120 (uncharacterized protein)
- CD36_54850 (mitochondrial 37S ribosomal protein uS7m)
- CD36_61150 (tyrosine--tRNA ligase)
- CD36_62560 (pseudouridine synthase)
- CD36_62990 (uncharacterized protein)
- CD36_63610 (uncharacterized protein)
- CD36_64430 (U2 snRNP complex subunit)
- CD36_70340 (tRNA-specific adenosine deaminase)
- CD36_70460 (uncharacterized protein)
- CD36_73050 (ATP-dependent RNA helicase)
- CD36_80140 (uncharacterized protein)
- CD36_80410 (mitochondrial 54S ribosomal protein uL2m)
- CD36_80670 (uncharacterized protein)
- CD36_82010 (RNA-binding ribosome biosynthesis protein)
- CD36_83250 (mRNA splicing protein)
- CD36_85130 (putative ATP-dependent RNA helicase)
- CD36_85270 (uncharacterized protein)
- CD36_85510 (uncharacterized protein)
- CD36_85810 (uncharacterized protein)
- CD36_85870 (uncharacterized protein)
- CD36_85920 (uncharacterized protein)
- CD36_86900 (signal recognition particle subunit)
- CD36_87030 (uncharacterized protein)
- CD36_87570 (uncharacterized protein)
- CWC22 (U2-type spliceosomal complex subunit)
- DCP2 (decapping enzyme complex catalytic subunit)
- EIF4E (translation initiation factor eIF4E)
- FRS1 (phenylalanine--tRNA ligase subunit beta)
- GBP2 (single-stranded telomeric DNA-binding/mRNA-binding protein)
- GCR3 (Gcr3p)
- KRR1 (90S preribosome/SSU processome component KRR1)
- MPT5 (Mpt5p)
- MSU1 (Msu1p)
- NAM7 (ATP-dependent RNA helicase)
- NHP2 (snoRNA-binding protein)
- NIP1 (translation initiation factor eIF3 subunit c)
- NIP7 (ribosome biogenesis protein NIP7)
- NOP1 (rRNA methyltransferase NOP1)
- NOP13 (Nop13p)
- NOP15 (rRNA-binding ribosome biosynthesis protein)
- NOP4 (mRNA-binding ribosome biosynthesis protein)
- NOP6 (Nop6p)
- NOT4 (CCR4-NOT core ubiquitin-protein ligase subunit)
- NPL3 (mRNA-binding protein)
- NRP1 (Nrp1p)
- PAPalpha
- PBP2 (Pbp2p)
- PIF1 (DNA helicase)
- PIN4 (Pin4p)
- PRO1 (glutamate 5-kinase)
- PRP8 (U4/U6-U5 snRNP complex subunit)
- PRT1 (translation initiation factor eIF3 subunit b)
- PSP2 (uncharacterized protein)
- PUF3 (mRNA-binding protein)
- PUS4 (pseudouridine synthase)
- PUS7 (pseudouridine synthase)
- RAY38 (uncharacterized protein)
- RBT7 (Rbt7p)
- RNH35 (ribonuclease H2 catalytic subunit)
- RNY11 (ribonuclease)
- RPL10A (60S ribosomal protein uL1)
- RPL19A (60S ribosomal protein eL19)
- RPS15 (40S ribosomal protein uS19)
- RPS18 (40S ribosomal protein uS13)
- RPS20 (40S ribosomal uS10 domain-containing protein)
- RPS21 (40S ribosomal protein uS5)
- RPS3 (40S ribosomal protein uS3)
- RPS42 (40S ribosomal protein eS4)
- RPS4A (40S ribosomal protein eS4)
- RPS5 (40S ribosomal protein uS7)
- RPS9B (40S ribosomal protein uS4)
- SBP1 (Sbp1p)
- SGD1 (Sgd1p)
- SKI2 (SKI complex RNA helicase subunit)
- SLR1 (Slr1p)
- SSD1 (mRNA-binding translational repressor)
- SUI2 (translation initiation factor eIF2 subunit alpha)
- TIF11 (Tif11p)
- TIF35 (translation initiation factor eIF3 subunit g)
- TRM1 (tRNA (guanine26-N2)-dimethyltransferase)
- TRY2 (Try2p)
- WHI3 (mRNA-binding protein)

Further genes annotated to more specific terms (173):
tQ(CUG)1, CD36_53180, tL(UAA)3, tE(CUC)1, tD(GUC)6, tE(UUC)2, tI(AAU)1, tK(UUU)1, tG(GCC)4, tP(AGG)1, tE(UUC)4, tA(AGC)1, tH(GUG)2, tK(UUU)5, CD36_71050, tK(UUU)2, tL(CAA)1, CD36_28330, tP(UGG)1, POP4, CD36_82830, tA(AGC)6, tG(GCC)5, tA(AGC)3, tQ(UUG)4,
CD36_27020, tD(GUC)4, tR(UCU)5, tI(UAU)1, tR(ACG)2, tT(AGU)3, tG(UCC)1, SIK1, tK(CUU)2, tR(UCU)4, RPL25, tL(CAA)3, tE(UUC)1, CDC54, tY(GUA)1, tT(AGU)5, tL(UAA)4, DCR1, tS(UGA)1, tR(UCU)1, SMX4, tC(GCA)2, tE(UUC)3, tV(AAC)7, CD36_70540,
CSI2, tS(UGA)2, tL(CAA)2, tL(CAA)5, tS(GCU)1, tA(AGC)4, tQ(UUG)3, tI(AAU)3, tG(GCC)3, tV(CAC)1, tG(UCC)2, tG(CCC)1, tV(AAC)6, CD36_72250, CD36_10210, PZF1, MRPL6, tV(AAC)1, tV(AAC)5, RPF1, tA(AGC)5, FRS2, tL(UAA)5, tL(AAG)1, tG(GCC)6,
tA(AGC)2, tC(GCA)1, tT(AGU)4, CD36_43080, tI(AAU)2, tV(AAC)4, tM(CAU)4, tM(CAU)2, NCS2, tD(GUC)5, tY(GUA)4, tD(GUC)3, tN(GUU)4, tP(UGG)4, tT(AGU)1, tK(UUU)4, tQ(UUG)1, tV(AAC)8, tL(AAG)2, tY(GUA)3, tL(UAA)1, tG(GCC)2, tR(ACG)1, tI(AAU)6, tG(GCC)1,
tD(GUC)2, CD36_62700, tS(AGA)2, CD36_73870, CD36_28550, tE(UUC)7, tL(UAA)2, tW(CCA)1, tE(UUC)5, tY(GUA)2, tN(GUU)2, tF(GAA)5, IMP4, MRP17, LSM6, tP(UGG)2, tV(AAC)3, tT(AGU)2, SLU7, tN(GUU)1, tP(UGG)5, NOP10, tH(GUG)3, CD36_20330, CD36_28230,
tA(UGC)1, tS(CAG)1, tT(UGU)1, tH(GUG)1, tR(UCU)2, tM(CAU)1, ILS1, CD36_52890, tA(UGC)2, BUD21, tR(CCU)1, tI(AAU)5, tT(CGU)1, tM(CAU)3, SNP3, tK(CUU)1, tS(UGA)3, tV(UAC)1, tR(UCU)3, tN(GUU)3, tT(UGU)2, tL(CAA)4, tF(GAA)1, CD36_15950, CDC47,
tS(AGA)3, tF(GAA)2, tF(GAA)4, tS(CGA)1, tR(CCG)1, CD36_02650, tF(GAA)3, tS(AGA)1, tS(AGA)4, tD(GUC)1, tK(CUU)3, CD36_52600, tK(UUU)3, MCM6, NOP5, RPL9B, tV(AAC)2, tQ(UUG)2, tI(AAU)4, MSF1, tP(UGG)3, tW(CCA)2, tE(UUC)6
